Compound: CCNCSSKWCRDHSRCC
Species: Homo sapiens
Database: Probes & Drugs

Targets (5):
- SCN1A (sodium voltage-gated channel alpha subunit 1): cellular pActivity 6.54
- SCN2A (sodium voltage-gated channel alpha subunit 2): cellular pActivity 8.52
- SCN3A (sodium voltage-gated channel alpha subunit 3): cellular pActivity 5.22
- SCN4A (sodium voltage-gated channel alpha subunit 4): cellular pActivity 7.18
- SCN9A (sodium voltage-gated channel alpha subunit 9): biochemical pActivity 6.54
